Organism: Homo sapiens
Source: Enrichr library Rare Diseases GeneRIF ARCHS4 Predictions
Set type: genes associated with a disease
Resource: https://www.ncbi.nlm.nih.gov/gene/about-generif

Genes (200):
ABCD1, ACP5, ACSL1, ADA2, ADGRE2, ADORA2A, ADPRH, AIF1, AMPD3, ANXA11, AOAH, AP5B1, APOBR, AQP9, ARAP1, ARHGAP31, ARHGEF2, ARRB2, BCL2A1, BCL3, C1QA, C1QC, C3AR1, C5AR1, CAPG,
CAPZB, CASP5, CCR1, CCR5, CCRL2, CD14, CD163, CD274, CD4, CD40, CD53, CD68, CD83, CD86, CEBPB, CH507-9B2.1, CHMP4B, CREG1, CSF1R, CTSB, CTSD, CTSH, CTSS, CTSZ, CXCL16,
CXCL3, CXCL8, CYBA, CYBB, DHX58, DRAM1, EFHD2, EHBP1L1, EHD1, ELF4, ELL, EMILIN2, FCER1G, FCGRT, FERMT3, FGR, FTH1, FTL, GBP2, GM2A, GNAI2, GPR132, GPR84, GRAMD1A, GRINA,
GRN, HCK, HELZ2, HEXB, HLA-A, HLA-DMB, HLA-DPB1, HLA-DRB1, ICAM1, IER3, IFI30, IFNGR2, IL10RA, IL13RA1, IL1B, IL1RN, IRAK2, IRF5, ITGAX, LACTB, LAMP1, LAP3, LAPTM5, LCP1, LCP2,
LGALS9, LILRB1, LILRB2, LILRB3, LILRB4, LITAF, LY96, LYN, MAN2B1, MAP2K3, MAP3K8, MAPKAPK2, METRNL, MGAT1, MMP19, MOB3C, MPEG1, MS4A7, MSC, MVP, MYO9B, NCF2, NFKB1, NFKB2, NFKBIE,
NINJ1, NOD2, NPL, OGFR, OSCAR, PFKFB3, PIK3AP1, PIK3R5, PILRA, PIM3, PLAUR, PLEK, PLEKHO1, PLEKHO2, PPP1R18, PRKCD, PSAP, PTAFR, PTGS2, PTPN1, PTPRE, RAB20, RAB35, RAB5C, RAB7B,
RAPGEF1, RELB, RHOG, RNF19B, RPS6KA1, SBNO2, SECTM1, SERPINB2, SERPINB8, SIGLEC1, SIGLEC9, SIRPA, SLAMF7, SLC15A3, SLC2A6, SLC43A2, SLC7A7, SOCS3, SPHK1, SPI1, SQOR, SRC, STAB1, STAT6, STK40,
STX11, STXBP2, TAP1, TBXAS1, TCIRG1, TGFB1, THEMIS2, TICAM1, TLR2, TLR8, TMBIM1, TMEM127, TNFAIP2, TNFRSF14, TNFRSF1B, TNIP1, TOM1, TPP1, TRAF1, TRIM25, TYMP, TYROBP, UNC93B1, VASP, ZC3H12A

Gene set: Typhoid fever
